hsa-miR-5100
Homo sapiens, DIANA-TarBase v9

Targets supported by HITS-CLIP (285):
SOS2, RAPGEF2, PTPRZ1, MAPK14, EIF2S2, ENSG00000285827, TSPAN7, NAA30, NUP54, STAT3, SIN3A, BAZ2B, PCM1, ITCH, CUL1, IFT88, PLK2, CADM2, TIMELESS, NT5E, FAM168B, KIF20A, FN1, SNAP29, TMEM87B,
TRAPPC8, SRSF7, CARMIL1, SRRM2, CSMD1, SCN2A, DSP, PRKDC, THBS1, CREBBP, NOTCH2, BMPR1B, GNB1, TULP4, ABCD4, DIP2B, THUMPD2, ERBIN, FAR1, TMEFF1, TBL1XR1, RBM23, RRAGB, VPS33B, ATP6V0E1,
PRKCI, TPGS2, SRSF11, ARHGEF3, UNC5D, FOXK1, DDR2, ETF1, COMMD5, SPAG9, ALDH7A1, PEG10, OSMR, SENP7, NKRF, AFTPH, RSF1, APLP2, MYOF, NEK10, CAPZA1, SPA17, GPR158, MCM4, MSANTD3-TMEFF1,
ATP1A2, DPP6, TUBB, MICOS10, MAGED2, CANX, PLPPR4, SYTL2, FEZ1, TENM3, ETV6, CACUL1, CIT, RAPGEF1, SMC3, NUCKS1, ZNF318, PSMC2, OPA1, FUT8, RBBP6, ITFG1, HERC1, PDPR, IL6ST,
CNOT6L, ALS2, ILF3, SART3, CSRNP2, DPYSL2, PTGES3, GLG1, PALS1, LNPEP, CS, CCND1, LUC7L, COG3, RHOBTB1, ASAP1, CAPRIN2, APPL1, PKM, EIF2AK1, RPS29, ARRDC3, KIF11, KIDINS220, GUF1,
ESF1, NALCN, XRCC6, AMBRA1, MRTFB, PPAT, ADRB2, ABHD2, FMN2, BLTP1, PRRC2B, RNF213, BUB1, TMF1, LRP1, CHD8, TNPO1, IFT38, ARF6, BLTP2, METTL5, PRPF4, UGGT1, BORCS5, MTMR3,
CXADR, GNAI3, DNMBP, JPT1, BICD1, PRPF40A, CASK, ENSG00000284946, RICTOR, RADX, EHBP1, ABCE1, PTPN12, MMS22L, CLTC, PHIP, MED13, IDH3G, FAM162A, DYNC1H1, SEC11A, PIK3C3, CDK1, ZBTB47, TUBE1,
ADK, ACTR10, MLEC, ENO1, KMT2A, ENSG00000250349, ENSG00000289720, AFF2, PLXNA4, BIN2, FOXO4, CTSA, RNF167, DDX17, ZFAND6, RANBP9, RNF214, INSIG1, TARS1, NUMA1, SEC23A, BRIX1, DCUN1D3, LUC7L2, HAPSTR1,
DHX40, COPB2, ZMYM4, MAP3K5, SMC1A, VMA21, TAX1BP1, TMEM9, SLC30A1, UBQLN2, ADCK1, PFKFB4, COPA, MAGI1, PSMC6, TTC17, NUFIP2, TRAPPC13, HEATR1, MYO5A, LUZP2, ZNHIT6, PGRMC2, TAOK3, ZNF292,
ENSG00000269307, BABAM1, PCNA, CHST4, GOLM1, ARMC9, GPX8, PRP4K, MAP1B, IMMT, SH3GL2, PLCH1, USP10, CCDC80, EPB41L3, NUAK1, PRIM1, HUWE1, MANEA, CNKSR2, PHF10, BTBD8, FAT4, KDM3B, NCOA7,
SMARCC1, TRMT13, SF3B3, UBR4, ZBED6, LARP1, EIF5, FMC1-LUC7L2, NADK2, RALYL, VPS13A, PJA2, EPC1, RDX, BCL6, RSRC2, NIBAN2, XRCC1, SLC6A15, TRIM28, LRRTM3, ZCCHC3, NFXL1, SNX12, XRN2,
ANKIB1, LRRC8A, SPAG16, VWA5A, BPTF, LIG3, TEX2, CEP43, YWHAB, SBNO1

Targets supported by HITS-CLIP, PAR-CLIP (7):
AFF4, CNOT1, FEM1B, KIF21A, MACF1, MAPK6, VIRMA

Targets supported by PAR-CLIP (149):
AK4, ALK, AP5M1, ARF5, ARPC3, ASB7, ATG101, ATPAF1, ATXN1, AVL9, BCL9, BIRC6, BNIP2, CAT, CCDC47, CDCA3, CELF1, CLASRP, CLOCK, CNOT6, COPS4, CSTPP1, CTSC, DCAF10, DCAF13,
DCAF6, DDX6, DHX8, DIAPH2, DUSP16, DYRK1B, EIF1AD, EIF2B1, EIF3M, EIF4A1, EN1, ETNK1, ETV3, EYA1, FAM120AOS, FANCC, FBN1, FCHSD1, FECH, FH, FSTL5, G3BP1, G3BP2, GIT2, GMPPB,
GNAS, H2BC4, HMGCS1, HNRNPA2B1, HNRNPH2, IGDCC4, KBTBD8, KDM5B, KDM7A, KLF4, KLHL14, KLHL9, KMT2C, KMT2E, LIPA, LMNB1, LPGAT1, LPXN, LRBA, MAN1A2, MARCHF9, MAST4, MCL1, MDM2, MED1,
MEF2D, METTL21A, MMS19, MOSMO, MX1, MYC, NAB1, NCOA2, NFIB, NLN, NMT1, NR4A3, NUP160, NUSAP1, OTUD4, OXR1, PACSIN2, PALM2AKAP2, PCDH18, PDAP1, PDS5B, PGBD4, PICALM, PLAG1, POU2F1,
PPP2CB, PRRC2A, PRXL2A, PSMD14, PTBP3, PTCH1, PTK2B, RAC1, RAF1, RBL1, RBM22, REV3L, RHOF, SAMD4A, SARAF, SCAF4, SERTAD2, SETD5, SIPA1L3, SLC6A5, SMG1, SMIM14, SNRNP200, SP140L, SRSF2,
STAMBPL1, STARD4, STT3A, SUGP2, TANK, TAOK1, TBC1D4, TET3, TLN1, TMEM164, TMEM33, TNIK, TRIP12, TTYH3, UBN2, UBXN7, USP36, VPS52, VSIR, WDHD1, WDR26, ZNF148, ZNF518A, ZNF711
